# procollagen-proline 4-dioxygenase activity (GO:0004656)

Organism: Drosophila melanogaster
Source: FlyEnrichr library GO Molecular Function 2018
Set type: genes annotated to a Gene Ontology molecular function

Genes (26):
- CG11828 (uncharacterized protein)
- PH4alphaPV (prolyl-4-hydroxylase-alpha PV)
- CG31021 (uncharacterized protein)
- PH4alphaMP (prolyl-4-hydroxylase-alpha MP)
- PH4alphaNE3 (prolyl-4-hydroxylase-alpha NE3)
- CG31371 (uncharacterized protein)
- CG18233 (uncharacterized protein)
- PH4alphaNE1 (prolyl-4-hydroxylase-alpha NE1)
- CG18231 (uncharacterized protein)
- CG32201 (uncharacterized protein)
- CG15864 (uncharacterized protein)
- PH4alphaSG2 (prolyl-4-hydroxylase-alpha SG2)
- CG31524 (uncharacterized protein)
- CG15539 (uncharacterized protein)
- CG32199 (uncharacterized protein)
- CG9698 (uncharacterized protein)
- CG18234 (uncharacterized protein)
- CG34041 (uncharacterized protein)
- CG31016 (uncharacterized protein)
- CG31013 (uncharacterized protein)
- PH4alphaNE2 (prolyl-4-hydroxylase-alpha NE2)
- CG34345 (uncharacterized protein)
- PH4alphaEFB (prolyl-4-hydroxylase-alpha EFB)
- CG4174 (uncharacterized protein)
- PH4alphaSG1 (prolyl-4-hydroxylase-alpha SG1)
- CG18749 (uncharacterized protein)
